imidazolonepropionase activity
Caenorhabditis elegans, Gene Ontology annotations

Catalysis of the reaction: (S)-3-(4-oxo-4,5-dihydro-1H-imidazol-5-yl)propanoic acid + H2O = N-formimidoyl-L-glutamate + H+.

Identifier: GO:0050480
Parent terms: is a hydrolase activity, acting on carbon-nitrogen (but not peptide) bonds, in cyclic amides
Aspect: molecular function
Evidence codes: IBA biological aspect of ancestor; IEA electronic annotation

Genes annotated directly (1):
- amdh-1 (putative imidazolonepropionase): enables, IEA; IBA
